# dilated cardiomyopathy 2B

Organism: Homo sapiens
Source: GenCC gene-disease validity submissions

Genes (1):
- GATAD1 (GATA zinc finger domain containing 1): limited (autosomal recessive, Ambry Genetics); limited (autosomal recessive, ClinGen) PMID:21965549 PMID:28955713; limited (autosomal recessive, Labcorp Genetics (formerly Invitae)) PMID:21965549 PMID:28955713; limited (autosomal recessive, PanelApp Australia) PMID:21965549

Identifier: MONDO:0013848
